# familial hyperaldosteronism type III

Organism: Homo sapiens
Source: GenCC gene-disease validity submissions

Genes (1):
- KCNJ5 (potassium inwardly rectifying channel subfamily J member 5): moderate (autosomal dominant, Ambry Genetics); definitive (autosomal dominant, ClinGen) PMID:21311022 PMID:22203740; strong (autosomal dominant, Labcorp Genetics (formerly Invitae)) PMID:22203740 PMID:22308486; supportive (autosomal dominant, Orphanet) PMID:24817817; 1 more

Identifier: MONDO:0013359
